# cytoskeleton of presynaptic active zone

Organism: Drosophila melanogaster
Source: FlyBase phenotype annotations (phenotypic class, or the anatomical structure affected)

Genes whose perturbation gives this phenotype (4):
- brp (bruchpilot): brp<5.45> (third instar larval stage) PMID:19596851; brp<69> (third instar larval stage) PMID:19596851; brp<c04298> (third instar larval stage) PMID:19596851; 1 more
- Nlg1 (Neuroligin 1): Nlg1<unspecified> (third instar larval stage) PMID:22864612
- Pink1 (PTEN-induced putative kinase 1): Pink1<B9> PMID:25340511
- Rbp (RIM-binding protein): Rbp<STOP1> PMID:22174254
